Organism: Homo sapiens
Source: Enrichr library Rummagene kinases
Set type: gene sets mined from supplementary tables of open-access papers
Resource: https://rummagene.com/

Genes (18):
ABCG2, BIRC5, CHEK2, CHRM2, CXCL11, E2F1, GSTM1, GSTM5, HSF1, KCNH2, MGAM, NFKBIA, OPRD1, PPARD, PRKCA, PTGER3, RUNX2, SLC6A2

Gene set: PMC9302771-fphar-13-912392.nxml--CHUK CHUK
Study: PMC9302771
